Organism: Macaca mulatta
Source: Gene Ontology annotations
Aspect: biological process
Evidence codes: IBA biological aspect of ancestor; IEA electronic annotation

Genes annotated directly (1):
- SLC17A5 (solute carrier family 17 member 5): involved in, IEA; IBA

GO term: sialic acid transport
The directed movement of sialic acid into, out of or within a cell, or between cells, by means of some agent such as a transporter or pore.
Identifier: GO:0015739
Parent terms: is a carboxylic acid transport
